# abnormal muscle morphology

Organism: Mus musculus
Source: Mouse Genome Informatics, Mammalian Phenotype annotations of single-gene genotypes
Further genes annotated only to more specific terms: 1121

any structural anomaly of the contractile tissue that produces movement in animals

Genes whose perturbation gives this phenotype (52):
- Alpl (alkaline phosphatase, liver/bone/kidney): Alpl<tm1Jlm>/Alpl<tm1Jlm> PMID:9056646
- Alx4 (aristaless-like homeobox 4): Alx4<M1Yzcm>/Alx4<M1Yzcm> PMID:23979902
- Araf (Araf proto-oncogene, serine/threonine kinase): Araf<tm1Mmc>/Araf<tm1Mmc> PMID:8805280; Araf<tm1Mmc>/Y PMID:8805280
- Cacna1s (calcium channel, voltage-dependent, L type, alpha 1S subunit): Cacna1s<mdg>/Cacna1s<mdg> PMID:7286424
- Capn3 (calpain 3): Capn3<Gt(OST141731)Lex>/Capn3<Gt(OST141731)Lex> PMID:15138196
- Cdk10 (cyclin dependent kinase 10): Cdk10<tm1.2Kald>/Cdk10<tm1.2Kald> PMID:28886341
- Chat (choline O-acetyltransferase): Chat<tm1.1Jrs>/Chat<tm1.1Jrs> PMID:12441053
- Col15a1 (collagen, type XV, alpha 1): Col15a1<tm1Pih>/Col15a1<tm1Pih> PMID:11158616
- Col6a1 (collagen, type VI, alpha 1): Col6a1<tm1Gmb>/Col6a1<tm1Gmb> PMID:9817932
- Cox6a1 (cytochrome c oxidase subunit 6A1): Cox6a1<tm1(KOMP)Wtsi>/Cox6a1<tm1(KOMP)Wtsi> PMID:25152455
- Dll1 (delta like canonical Notch ligand 1): Dll1<tm1Gos>/Dll1<tm2Gos> PMID:19144989
- Dmd (dystrophin, muscular dystrophy): Dmd<Gt(ROSABetageo)1Mpd>/Y PMID:9626497; Dmd<Gt(ROSABetageo)1Mpd>/Dmd<Gt(ROSABetageo)1Mpd> PMID:9626497; Dmd<mdx>/Dmd<mdx> PMID:6583703; 1 more
- Dnm3os (dynamin 3, opposite strand): Dnm3os<tm1Tkk>/Dnm3os<tm1Tkk> PMID:18985749
- Ednra (endothelin receptor type A): Ednra<tm1Ywa>/Ednra<tm1Ywa> PMID:9449664
- Eef1a2 (eukaryotic translation elongation factor 1 alpha 2): Eef1a2<wst>/Eef1a2<wst> PMID:15835265
- Eif4h (eukaryotic translation initiation factor 4H): Eif4h<Gt(Ex279)Byg>/Eif4h<Gt(Ex279)Byg> PMID:22234171
- Ep300 (E1A binding protein p300): Ep300<tm1Reck>/Ep300<+> PMID:14517256
- Foxn1 (forkhead box N1): Foxn1<nu>/Foxn1<nu> PMID:15694130
- Hip1 (huntingtin interacting protein 1): Hip1<tm1Hay>/Hip1<tm1Hay> PMID:12839988
- Hoxa3 (homeobox A3): Hoxa3<tm1Mrc>/Hoxa3<tm1Mrc> PMID:1673020
- Hsd17b3 (hydroxysteroid (17-beta) dehydrogenase 3): Hsd17b3<tm1.2Mpo>/Hsd17b3<tm1.2Mpo> PMID:32190925
- Hspg2 (perlecan (heparan sulfate proteoglycan 2)): Hspg2<tm1Rdgr>/Hspg2<tm1Rdgr> PMID:17213231
- Igf1 (insulin-like growth factor 1): Igf1<tm1Ts>/Igf1<tm1Ts> PMID:8276243
- Igf1r (insulin-like growth factor I receptor): Igf1r<tm1.2Mhz>/Igf1r<tm1.2Mhz> PMID:10875258
- Kat6b (K(lysine) acetyltransferase 6B): Kat6b<Gt(pKC199)1Pgr>/Kat6b<Gt(pKC199)1Pgr> PMID:21804188
- Kdm3a (lysine (K)-specific demethylase 3A): Kdm3a<tm1.1Yzha>/Kdm3a<tm1.1Yzha> PMID:19194461
- Large1 (LARGE xylosyl- and glucuronyltransferase 1): Large1<myd>/Large1<myd> PMID:939913
- Lep (leptin): Lep<ob>/Lep<ob> PMID:19528970
- Mpzl3 (myelin protein zero-like 3): Mpzl3<tm1Tacz>/Mpzl3<tm1Tacz> PMID:23715724
- Mss51 (MSS51 mitochondrial translational activator): Mss51<tm1(KOMP)Vlcg>/Mss51<tm1(KOMP)Vlcg> PMID:29913553
- Mstn (myostatin): Mstn<Cmpt>/Mstn<+> PMID:9335610
- Myf5 (myogenic factor 5): Myf5<tm1Jae>/Myf5<tm1Jae> PMID:1423602
- Myf6 (myogenic factor 6): Myf6<tm1Thbr>/Myf6<tm1Thbr> PMID:7720708
- Mymx (myomixer, myoblast fusion factor): Mymx<em1Shcs>/Mymx<em1Shcs> PMID:28569755
- Myod1 (myogenic differentiation 1): Myod1<tm1Ahb>/Myod1<tm1Ahb> PMID:17028574
- Neu2 (neuraminidase 2): Neu2<em1Kyp>/Neu2<em1Kyp> PMID:35217678
- Nf1 (neurofibromin 1): Nf1<tm1Fcr>/Nf1<tm1Fcr> PMID:7926784; Nf1<tm1Tyj>/Nf1<tm2Tyj> PMID:10591652
- Ngfr (nerve growth factor receptor (TNFR superfamily, member 16)): Ngfr<tm1Jae>/Ngfr<tm1Jae> PMID:10188952
- Nog (noggin): Nog<tm1Amc>/Nog<tm1Amc> PMID:16598734
- Ntf3 (neurotrophin 3): Ntf3<tm1Jae>/Ntf3<tm1Jae> PMID:7514502; Ntf3<tm1Jae>/Ntf3<+> PMID:10188952
- Ocln (occludin): Ocln<tm1Tshi>/Ocln<tm1Tshi> PMID:16679411
- P3h4 (prolyl 3-hydroxylase family member 4 (non-enzymatic)): P3h4<tm1.2Rmr>/P3h4<tm1.2Rmr> PMID:27119146
- Scn4a (sodium channel, voltage-gated, type IV, alpha): Scn4a<m1Aaa>/Scn4a<+> PMID:25348630
- Sgcb (sarcoglycan, beta (dystrophin-associated glycoprotein)): Sgcb<tm1Kcam>/Sgcb<tm1Kcam> PMID:10678176
- Sh3pxd2a (SH3 and PX domains 2A): Sh3pxd2a<tm1b(EUCOMM)Wtsi>/Sh3pxd2a<tm1b(EUCOMM)Wtsi>
- Slc6a8 (solute carrier family 6 (neurotransmitter transporter, creatine), member 8): Slc6a8<tm1e(KOMP)Wtsi>/Y PMID:30013483
- Stag1 (STAG1 cohesin complex component): Stag1<Gt(P099A04)Wrst>/Stag1<Gt(P099A04)Wrst> PMID:22415368
- Sun1 (Sad1 and UNC84 domain containing 1): Sun1<tm1Mhan>/Sun1<tm1Mhan> PMID:19509342
- Synm (synemin, intermediate filament protein): Synm<tm1.1(KOMP)Vlcg>/Synm<tm1.1(KOMP)Vlcg> PMID:25567810
- Tlr7 (toll-like receptor 7): Tlr7<em2Anu>/Tlr7<em2Anu> PMID:35477763; Tlr7<em2Anu>/Y PMID:35477763
- Tpm3 (tropomyosin 3, gamma): Tpm3<tm3Pgun>/Tpm3<tm3Pgun> PMID:19005216
- Tyro3 (TYRO3 protein tyrosine kinase 3): sky/sky

Identifier: MP:0002108
Synonyms: abnormal musculature morphology; musculature: muscle dysmorphology
Parent terms: is a muscle phenotype
Child terms with annotated genes: abnormal muscle development (88); muscle hypoplasia (14); muscle degeneration (57); dystrophic muscle (34); abnormal skeletal muscle morphology (505); abnormal smooth muscle morphology (116); muscular atrophy (103); calcified muscle (10); increased muscle free fatty acids level (1); abnormal eye muscle morphology (48); abnormal muscle fiber morphology (422); abnormal muscle weight (44); abnormal tendon morphology (32); increased muscle tumor incidence (9); abnormal cardiac muscle tissue morphology (541); abnormal muscle glycogen level (39); abnormal muscle triglyceride level (22)
